GO term: negative regulation of reciprocal meiotic recombination
Species: Saccharomyces cerevisiae S288C
Database: Gene Ontology annotations
Description: Any process that decreases the frequency, rate or extent of recombination during meiosis. Reciprocal meiotic recombination is the cell cycle process in which double strand breaks are formed and repaired through a double Holliday junction intermediate.
Identifier: GO:0045128
Synonyms: down regulation of meiotic recombination; down-regulation of meiotic recombination; downregulation of meiotic recombination; suppression of meiotic recombination
Parent terms: is a regulation of reciprocal meiotic recombination; is a negative regulation of meiotic nuclear division; is a negative regulation of DNA recombination
Regulates: negatively regulates reciprocal meiotic recombination
Aspect: biological process
Evidence codes: IMP mutant phenotype

Genes annotated directly (3):
- RPD3 (histone deacetylase RPD3): involved in, IMP PMID:18515193
- SET2 (histone methyltransferase SET2): involved in, IMP PMID:18515193
- ZIP1 (Zip1p): involved in, IMP PMID:26653857
